Organism: Homo sapiens
Source: miEAA, GO Annotations indirect mature

microRNAs (482):
hsa-miR-3943 hsa-miR-5571-5p hsa-miR-16-2-3p hsa-miR-1205 hsa-miR-8067 hsa-miR-1185-5p hsa-miR-3664-3p hsa-miR-6134 hsa-miR-195-5p hsa-miR-1915-5p hsa-miR-126-5p hsa-miR-200b-3p hsa-miR-665 hsa-miR-4726-5p hsa-miR-21-5p hsa-miR-874-5p hsa-miR-661 hsa-miR-376a-5p hsa-miR-4451 hsa-miR-6732-5p hsa-miR-520e-3p hsa-miR-2467-3p hsa-miR-4282 hsa-miR-497-5p hsa-miR-4653-5p
hsa-miR-4689 hsa-miR-136-5p hsa-miR-30b-5p hsa-miR-214-3p hsa-miR-1251-5p hsa-miR-759 hsa-miR-6845-3p hsa-miR-122-5p hsa-miR-4722-3p hsa-miR-363-5p hsa-miR-34b-5p hsa-miR-16-5p hsa-miR-587 hsa-miR-23b-3p hsa-miR-20a-5p hsa-miR-4804-5p hsa-miR-34a-3p hsa-miR-5582-3p hsa-miR-5189-5p hsa-miR-34a-5p hsa-miR-5007-5p hsa-miR-6752-5p hsa-miR-7854-3p hsa-miR-4640-5p hsa-miR-4468
hsa-miR-181b-5p hsa-miR-6776-3p hsa-let-7a-2-3p hsa-miR-4436b-3p hsa-miR-4768-3p hsa-miR-4467 hsa-miR-1228-3p hsa-miR-525-5p hsa-miR-26a-5p hsa-miR-204-5p hsa-miR-4764-5p hsa-miR-4304 hsa-miR-622 hsa-miR-103a-3p hsa-miR-624-3p hsa-miR-6831-5p hsa-miR-4313 hsa-miR-371b-5p hsa-miR-4784 hsa-miR-3617-5p hsa-miR-1976 hsa-miR-6504-3p hsa-miR-6858-3p hsa-miR-877-5p hsa-miR-3689a-3p
hsa-miR-5680 hsa-miR-7110-5p hsa-miR-6777-3p hsa-miR-365a-3p hsa-miR-4776-5p hsa-miR-513a-5p hsa-miR-4527 hsa-miR-6721-5p hsa-miR-146a-3p hsa-miR-342-3p hsa-miR-200c-3p hsa-miR-4659a-3p hsa-miR-3163 hsa-miR-4427 hsa-miR-3150b-3p hsa-miR-4728-5p hsa-miR-106a-5p hsa-miR-6722-3p hsa-miR-193b-3p hsa-miR-7-5p hsa-miR-4537 hsa-miR-199b-5p hsa-miR-6849-3p hsa-miR-6086 hsa-miR-182-5p
hsa-miR-33a-5p hsa-miR-520c-3p hsa-let-7e-5p hsa-miR-7158-3p hsa-miR-4292 hsa-let-7f-5p hsa-miR-9-3p hsa-miR-4496 hsa-miR-4680-3p hsa-miR-186-3p hsa-miR-4676-5p hsa-miR-1913 hsa-miR-15b-5p hsa-miR-629-3p hsa-miR-93-5p hsa-miR-619-5p hsa-miR-25-3p hsa-miR-192-5p hsa-let-7b-5p hsa-miR-512-3p hsa-miR-4524a-5p hsa-miR-155-5p hsa-miR-6842-5p hsa-miR-1292-3p hsa-miR-135a-5p
hsa-miR-6753-5p hsa-miR-195-3p hsa-miR-3652 hsa-miR-520d-3p hsa-miR-6747-3p hsa-miR-335-5p hsa-miR-451a hsa-miR-202-5p hsa-miR-6845-5p hsa-miR-26a-1-3p hsa-miR-376b-3p hsa-miR-302c-3p hsa-miR-3166 hsa-miR-5585-5p hsa-miR-4711-5p hsa-miR-92a-3p hsa-miR-6837-5p hsa-miR-34c-5p hsa-miR-5197-3p hsa-miR-7152-3p hsa-miR-6756-5p hsa-miR-6758-5p hsa-miR-6081 hsa-miR-372-5p hsa-miR-6755-5p
hsa-miR-8066 hsa-miR-216a-3p hsa-miR-95-5p hsa-miR-4781-5p hsa-miR-1224-5p hsa-miR-361-3p hsa-miR-548p hsa-miR-548e-3p hsa-miR-4731-5p hsa-miR-371a-5p hsa-miR-4650-5p hsa-miR-510-5p hsa-miR-4651 hsa-miR-433-5p hsa-miR-4465 hsa-miR-181a-5p hsa-let-7c-5p hsa-miR-6875-3p hsa-miR-129-2-3p hsa-miR-4733-5p hsa-miR-5787 hsa-miR-6838-5p hsa-miR-519d-3p hsa-miR-4685-5p hsa-miR-324-3p
hsa-miR-1277-5p hsa-miR-4699-3p hsa-miR-215-5p hsa-miR-4795-3p hsa-miR-3689b-3p hsa-miR-302e hsa-miR-6873-5p hsa-miR-181c-5p hsa-miR-196a-3p hsa-miR-892b hsa-miR-6503-5p hsa-let-7g-3p hsa-miR-6513-3p hsa-miR-5187-3p hsa-miR-596 hsa-miR-133a-5p hsa-miR-3190-3p hsa-miR-6841-3p hsa-miR-3671 hsa-miR-4710 hsa-miR-372-3p hsa-miR-26b-5p hsa-miR-512-5p hsa-miR-766-3p hsa-miR-99a-5p
hsa-miR-520a-5p hsa-miR-1273h-3p hsa-miR-301a-5p hsa-miR-612 hsa-miR-6770-5p hsa-miR-7703 hsa-miR-193a-3p hsa-miR-6860 hsa-miR-548n hsa-miR-4272 hsa-miR-3915 hsa-miR-4632-5p hsa-miR-505-3p hsa-miR-203a-3p hsa-miR-221-5p hsa-miR-20b-5p hsa-miR-4308 hsa-miR-6894-5p hsa-miR-125a-5p hsa-miR-34b-3p hsa-miR-4323 hsa-miR-376c-3p hsa-miR-548a-3p hsa-miR-8073 hsa-miR-4763-3p
hsa-miR-548f-3p hsa-miR-6791-5p hsa-miR-4999-3p hsa-miR-4797-5p hsa-miR-4262 hsa-miR-302d-3p hsa-miR-1289 hsa-let-7a-5p hsa-miR-1321 hsa-let-7c-3p hsa-miR-4678 hsa-miR-146a-5p hsa-miR-508-5p hsa-miR-3616-3p hsa-miR-421 hsa-miR-4695-3p hsa-miR-130b-5p hsa-miR-302a-5p hsa-miR-543 hsa-miR-545-3p hsa-miR-15a-5p hsa-miR-4325 hsa-miR-410-3p hsa-miR-3165 hsa-miR-4430
hsa-miR-143-3p hsa-miR-4433a-3p hsa-miR-5586-3p hsa-miR-1909-3p hsa-miR-6508-5p hsa-miR-6797-5p hsa-miR-302b-3p hsa-miR-1287-3p hsa-miR-17-3p hsa-miR-6838-3p hsa-miR-4771 hsa-miR-125b-5p hsa-miR-4477a hsa-miR-6762-5p hsa-miR-1285-3p hsa-miR-203b-3p hsa-miR-197-5p hsa-miR-608 hsa-miR-3187-5p hsa-miR-375-3p hsa-miR-133a-3p hsa-miR-198 hsa-miR-429 hsa-miR-29c-3p hsa-miR-3921
hsa-miR-3179 hsa-miR-6880-5p hsa-miR-505-5p hsa-miR-6770-3p hsa-miR-206 hsa-miR-27a-3p hsa-miR-6807-5p hsa-miR-598-3p hsa-miR-1297 hsa-miR-6745 hsa-miR-18a-5p hsa-miR-6787-3p hsa-miR-338-3p hsa-miR-6883-5p hsa-let-7i-5p hsa-miR-4739 hsa-miR-6129 hsa-miR-181d-5p hsa-miR-24-3p hsa-miR-4476 hsa-let-7g-5p hsa-miR-3115 hsa-miR-641 hsa-miR-4691-3p hsa-miR-6876-5p
hsa-miR-1284 hsa-miR-199a-5p hsa-miR-7159-5p hsa-miR-4438 hsa-miR-3158-5p hsa-miR-6842-3p hsa-miR-129-5p hsa-miR-6785-5p hsa-miR-6127 hsa-miR-3154 hsa-miR-6879-5p hsa-miR-32-3p hsa-miR-6512-3p hsa-miR-31-5p hsa-miR-5011-5p hsa-miR-376a-3p hsa-miR-616-5p hsa-miR-126-3p hsa-miR-602 hsa-miR-455-3p hsa-miR-9-5p hsa-miR-520a-3p hsa-miR-6799-5p hsa-miR-766-5p hsa-miR-1972
hsa-miR-3619-3p hsa-miR-4474-5p hsa-miR-4533 hsa-miR-4257 hsa-miR-16-1-3p hsa-miR-6516-5p hsa-miR-17-5p hsa-miR-6866-5p hsa-miR-6735-5p hsa-miR-302a-3p hsa-miR-562 hsa-miR-1296-5p hsa-miR-1468-3p hsa-miR-6778-5p hsa-miR-33b-5p hsa-miR-1252-5p hsa-miR-4458 hsa-miR-4524b-5p hsa-miR-10b-5p hsa-miR-8071 hsa-miR-548ar-3p hsa-miR-24-2-5p hsa-miR-6780a-5p hsa-miR-10a-5p hsa-miR-448
hsa-miR-224-5p hsa-miR-653-3p hsa-miR-6727-3p hsa-miR-373-5p hsa-miR-1273h-5p hsa-miR-29a-3p hsa-miR-3689c hsa-miR-3927-3p hsa-miR-373-3p hsa-miR-4510 hsa-miR-98-5p hsa-miR-615-3p hsa-miR-133b hsa-miR-1264 hsa-miR-6130 hsa-miR-124-3p hsa-miR-630 hsa-miR-298 hsa-miR-301b-5p hsa-miR-524-5p hsa-miR-106a-3p hsa-miR-922 hsa-miR-520g-3p hsa-miR-4749-3p hsa-miR-942-3p
hsa-miR-29b-3p hsa-miR-367-3p hsa-miR-4512 hsa-miR-1233-5p hsa-miR-1257 hsa-miR-6825-5p hsa-miR-3202 hsa-miR-190a-3p hsa-miR-1-3p hsa-miR-520b-3p hsa-miR-491-5p hsa-miR-96-5p hsa-miR-577 hsa-miR-1915-3p hsa-miR-1265 hsa-miR-939-3p hsa-miR-502-5p hsa-miR-3919 hsa-miR-548az-3p hsa-miR-211-5p hsa-miR-8065 hsa-miR-5684 hsa-miR-106b-5p hsa-miR-19b-3p hsa-miR-3679-5p
hsa-miR-6769a-3p hsa-miR-190b-5p hsa-miR-27b-3p hsa-miR-526b-3p hsa-miR-149-5p hsa-miR-3940-3p hsa-miR-7106-5p hsa-miR-3191-5p hsa-miR-7844-5p hsa-miR-196b-5p hsa-miR-320a-3p hsa-miR-575 hsa-miR-1249-5p hsa-miR-3681-3p hsa-miR-4680-5p hsa-miR-92b-3p hsa-miR-184 hsa-miR-503-5p hsa-miR-1184 hsa-miR-1304-5p hsa-miR-4705 hsa-miR-7843-5p hsa-miR-6720-5p hsa-miR-5589-5p hsa-miR-132-3p
hsa-miR-4659b-3p hsa-miR-5089-5p hsa-miR-337-3p hsa-miR-424-5p hsa-miR-646 hsa-miR-139-5p hsa-miR-4505 hsa-miR-326 hsa-miR-338-5p hsa-miR-449b-3p hsa-miR-6779-5p hsa-miR-3690 hsa-miR-484 hsa-miR-449a hsa-miR-377-5p hsa-miR-6858-5p hsa-miR-494-3p hsa-miR-6766-5p hsa-miR-32-5p hsa-miR-1207-5p hsa-miR-19a-3p hsa-miR-625-5p hsa-miR-153-3p hsa-miR-128-3p hsa-miR-3184-3p
hsa-miR-4779 hsa-let-7d-5p hsa-miR-4709-3p hsa-miR-203a-5p hsa-miR-548l hsa-miR-6506-5p hsa-miR-520h hsa-miR-455-5p hsa-miR-30b-3p hsa-miR-3688-5p hsa-miR-651-5p hsa-miR-1227-3p hsa-miR-4500 hsa-miR-6856-5p hsa-miR-205-5p hsa-miR-3120-3p hsa-miR-363-3p hsa-miR-708-5p hsa-miR-548at-5p hsa-miR-3132 hsa-miR-3605-5p hsa-miR-4440 hsa-miR-30a-5p hsa-miR-15a-3p hsa-miR-218-5p
hsa-miR-4756-5p hsa-miR-216b-3p hsa-miR-6133 hsa-miR-6499-3p hsa-miR-3156-5p hsa-miR-149-3p hsa-miR-148a-3p

microRNA set: negative regulation of intrinsic apoptotic signaling pathway (GO:2001243)
